# GOBP_CELLULAR_RESPONSE_TO_VITAMIN_D

Organism: Mus musculus
Source: MSigDB 2026.2.Mm, GO biological process

cellular response to vitamin D

Members (24):
Ncoa3, Ubr5, Vdr, Kdm6a, Snw1, Cdon, Mn1, Pdia3, Kank2, Gdap1, Cyp24a1, Fes, Med1, Cyp27b1, Rxrb, Trim24, Penk, Rxra, Pim1, Phex, Snai2, Casr, Gprin3, Sfrp1

Exact source: GO:0071305
